Gene set: U6 snRNP (GO:0005688)
Species: Caenorhabditis elegans
Database: WormEnrichr library Coexpression Predicted GO Cellular Component 2018
Set type: genes predicted for the term from their co-expression with genes already linked to it

Genes (100):
- blos-1 (Biogenesis of lysosome-related organelles complex 1 subunit 1)
- repo-1 (Splicing factor 3A subunit 2)
- taf-10 (Transcription initiation factor TFIID subunit 10)
- tass-1 (Protein FAM32A)
- dib-1 (Thioredoxin-like protein)
- rpb-6 (putative DNA-directed RNA polymerases I, II, and III subunit RPABC2)
- crn-1 (Flap endonuclease 1)
- ZK512.4 (Signal recognition particle 9 kDa protein)
- mdt-18 (Mediator of RNA polymerase II transcription subunit 18)
- baf-1 (Barrier-to-autointegration factor 1)
- bir-1 (Chromosomal passenger complex protein bir-1)
- W04C9.2 (MICOS complex subunit MIC13)
- rsp-6 (putative splicing factor, arginine/serine-rich 6)
- mxl-1 (Max-like protein 1)
- smo-1 (Small ubiquitin-related modifier)
- F37F2.2 (putative signal recognition particle 19 kDa protein)
- B0336.13 (Transcription initiation factor IIA small chain homolog)
- cfap-20 (Cilia- and flagella-associated protein 20)
- ubl-5 (Ubiquitin-like protein 5)
- lido-9 (Alcohol dehydrogenase transcription factor myb/sant-like protein)
- cyn-12 (Peptidyl-prolyl cis-trans isomerase)
- lsm-1 (U6 snRNA-associated Sm-like protein LSm1)
- cks-1 (Cyclin-dependent kinases regulatory subunit)
- spcs-2 (Signal peptidase complex subunit 2)
- cup-2 (Derlin-1)
- snrp-3 (U1 small nuclear ribonucleoprotein C)
- frg-1 (Protein FRG1 homolog)
- hpo-18 (ATP synthase subunit epsilon, mitochondrial)
- pmlr-1 (FHA domain-containing protein)
- snu-13 (Small nuclear ribonucleoprotein associated homolog 13)
- adbp-1 (Adr-2-binding protein 1)
- ZK973.9 (SS18 N-terminal domain-containing protein)
- C08B6.8 (Exonuclease domain-containing protein;putative oligoribonuclease)
- snr-2 (putative small nuclear ribonucleoprotein-associated protein B)
- snr-3 (Sm domain-containing protein;putative small nuclear ribonucleoprotein Sm D1)
- elof-1 (Transcription elongation factor 1 homolog)
- dnj-23 (J domain-containing protein)
- hpl-2 (Chromobox protein homolog hpl-2)
- apc-11 (Anaphase-promoting complex subunit 11)
- psf-2 (putative DNA replication complex GINS protein PSF2)
- dss-1 (putative 26S proteasome complex subunit dss-1)
- ska-1 (SKA complex subunit 1)
- knl-3 (Kinetochore NuLl)
- mis-12 (uncharacterized protein)
- lsm-4 (putative U6 snRNA-associated Sm-like protein LSm4)
- snr-5 (putative small nuclear ribonucleoprotein F)
- his-72 (Histone H3.3 type 2)
- rpb-11 (putative DNA-directed RNA polymerase II subunit RPB11)
- lin-37 (uncharacterized protein)
- ubc-16 (Ubiquitin-conjugating enzyme E2 W)
- Y39B6A.3 (Iron-sulfur cluster assembly 1 homolog, mitochondrial)
- F56C11.3 (Sulfhydryl oxidase)
- kbp-4 (KNL (kinetochore null) Binding Protein)
- moag-4 (Modifier of protein aggregation 4)
- T01C3.2 (Transcription and mRNA export factor ENY2)
- lsm-5 (U6 snRNA-associated Sm-like protein LSm5)
- rpb-12 (DNA-directed RNA polymerases I, II, and III subunit RPABC4)
- blos-4 (Biogenesis of lysosome-related organelles complex 1 subunit 4)
- rpb-9 (DNA-directed RNA polymerase II subunit rpb-9)
- F29A7.6 (Protein F29A7.6)
- rnp-2 (RRM domain-containing protein)
- mrg-1 (Mortality factor related protein 1)
- htz-1 (Histone H2A.V)
- snr-4 (putative small nuclear ribonucleoprotein Sm D2)
- sftb-6 (Splicing factor 3B subunit 6-like protein)
- kbp-3 (Kinetochore-binding protein 3)
- snr-6 (putative small nuclear ribonucleoprotein E)
- bud-31 (Protein BUD31 homolog)
- rpb-7 (DNA-directed RNA polymerase II subunit RPB7)
- Y57E12AL.6 (uncharacterized protein)
- rbx-1 (RING-box protein 1)
- arv-1 (Protein ARV)
- taf-13 (Transcription initiation factor TFIID subunit 13)
- lsm-6 (U6 snRNA-associated Sm-like protein LSm6)
- rpb-8 (putative DNA-directed RNA polymerases I, II, and III subunit RPABC3)
- cpf-2 (RRM domain-containing protein)
- fndc-1 (FUN14 domain-containing protein fndc-1)
- lido-13 (LIn-8 Domain containing)
- Y48A6B.3 (Putative H/ACA ribonucleoprotein complex subunit 2-like protein)
- kbp-2 (Mediator of RNA polymerase II transcription subunit 21)
- csn-5 (COP9 signalosome complex subunit 5)
- dpy-30 (Dosage compensation protein dpy-30)
- phip-1 (Sex-regulated protein janus-B)
- W09G3.8 (Immediate early response 3-interacting protein 1)
- mxl-2 (Max-like protein homolog 2)
- rfc-3 (Replication factor C subunit 3)
- rpb-10 (DNA-directed RNA polymerases I, II, and III subunit RPABC5)
- D2005.3 (DNA-binding protein)
- snr-1 (Small nuclear ribonucleoprotein Sm D3)
- C49H3.3 (UPF0642 protein YBL028C)
- ung-1 (Uracil-DNA glycosylase)
- rsp-4 (putative splicing factor, arginine/serine-rich 4)
- dyrb-1 (Dynein light chain roadblock)
- rnp-3 (RRM domain-containing protein)
- hsb-1 (Heat shock factor-binding protein 1)
- tipn-1 (Protein TIPIN homolog)
- cyn-11 (Peptidyl-prolyl cis-trans isomerase 11)
- elb-1 (Ubiquitin-like domain-containing protein)
- csc-1 (Chromosome segregation and cytokinesis defective protein 1)
- dhfr-1 (Putative dihydrofolate reductase)
